Organism: Homo sapiens
Source: Harmonizome dataset DISEASES Text-mining Gene-Disease Association Evidence Scores
Set type: disease
Association: gene-disease associations from automated text-mining of biomedical literature
Measurement: association by text-mining

Genes (298):
FH, COL4A6, GNRH1, PGR, CLEC2A, CALD1, MED12, IVL, COL4A5, ESR1, CD34, HMGA2, KIT, PCNA, ECM2, FLCN, FAM9A, CRABP2, PCP4, TP53, TSC2, KLF11, VCAN, TGFB3, NFE2L1,
CPXCR1, TP63, FGF2, RGS7, FN1, COL4A2, ANO1, KPNA6, MLANA, SMUG1, PAGE4, ISOC1, IGF1, OXTR, GAS1, MIB1, ABI2, HMGA1, IGF2, TGFB1, SDHB, ESR2, IL17B, COL4A4, MAP1LC3C,
GRK5, GNRHR2, WNT4, SIK3, YWHAG, CALB2, EGR3, COL4A3, FMOD, RAD51B, PTGER3, ADH1A, CYP26A1, TAP1, AP1S2, VBP1, ENO2, PUM1, DPT, HIF1A, TSC1, NXF5, CITED2, SLC7A8, F8,
MAPK12, CDKN2A, PSMC3IP, SMAD3, PTEN, DNER, CUX1, HBEGF, TGFBR2, GDF11, MRPL19, ITSN2, KIF5C, TET3, BMP1, BCL2, SLC2A1, AR, ARSH, CYP17A1, CRABP1, EFNA4, MB, HSD17B1P1, SMAD7,
CHML, PLAAT3, TAF1L, EXO1, MKI67, GJA1, EIF2B1, NF1, ARMC10, CYP19A1, ACTB, PDGFRA, KAT6B, FOS, NACC1, FBLN5, CCN1, BAX, EDNRA, NOXO1, EDN1, ACTG1, MMP1, TSPYL2, ADM,
MIR363, HNRNPM, SDHC, PRCC, LAMB1, PAEP, COL1A1, MAP2K6, MET, CCN2, NOX3, CDK2, HBA1, HOXA10, NCOR1, OVGP1, CCL2, CASP3, HHAT, RB1, CD68, WNT16, HBA2, LHCGR, PRL,
GNRHR, COL4A1, PKM, PGLS, GLRA1, RXFP1, GDF3, MSTN, TIE1, TNS1, PIK3R3, IRS4, CLDN2, PGRMC1, MIR217, RCC1, GABRE, TRIM27, NCOR2, TIMP2, GNRH2, ARID1A, UBE2D2, C1orf174, ALK,
RXFP2, LDHA, SHBG, DLEC1, SDHD, WNT5B, CDK4, SEMA5A, CRMP1, CLDN1, RXRA, NCBP1, VEGFA, PDE8B, GPER1, PTHLH, IFI27, SIN3A, TAC3, DCX, MEN1, PDCD4, MYOG, MAPK3, CHRD,
LTBP1, INHBA, SERPINB5, MTOR, FGF19, NCOA1, TET1, FSTL3, ELOB, DDX53, ELOC, PDE11A, TAB1, H3-7, RPS6KB2, FBXW2, MMP2, COMT, SH3GL1, KRT7, H3-3B, H3-3A, HNRNPU, AJAP1, ACVR1B,
KMO, AGTR2, CUL2, WT1, EGR1, SPINT1, CA2, OPN3, MYOD1, MIR21, ACO2, MMP11, ATF3, PCDH11X, AKT1, MMP3, HRC, TMEFF2, RBP2, YARS1, CTNNBIP1, PTCH2, NOX5, TYMP, LPAR2,
ARF1, FST, JUN, LTBP2, USF2, DNM2, HMOX2, DCD, IFITM1, JAZF1, SUZ12, SEM1, APPL1, CHEK2, CCL11, MYH11, CSH1, KEAP1, CSH2, CCR3, NTS, CCNB1, ASL, CMA1, CUL3,
PDGFRB, TFEB, HTN3, KRT5, CCL5, TBK1, EBAG9, LARGE1, SDHA, LMX1B, EWSR1, GART, CDC73, NID1, CALM3, CALM2, CALM1, PDGFB, SRF, NF2, LAMB2, BNIP3, RPS6

Set: leiomyoma
A cell type benign neoplasm that is a benign tumor of smooth muscle cells. (Human Disease Ontology, DOID_127)
